Gene set: GTF3C2
Species: Homo sapiens
Database: Enrichr library BioPlex 2017
Set type: proteins that physically interact with the named protein or belong to its complex
Resource: http://bioplex.hms.harvard.edu/

Genes (25):
- LSM14B (LSM family member 14B)
- ZNF764 (zinc finger protein 764)
- RBM27 (RNA binding motif protein 27)
- CPNE4 (copine 4)
- C1QBP (complement C1q binding protein)
- FBL (fibrillarin rRNA 2'-O-methyltransferase)
- CD44 (CD44 molecule (IN blood group))
- NEUROG3 (neurogenin 3)
- GTF3C3 (general transcription factor IIIC subunit 3)
- ZNF496 (zinc finger protein 496)
- BAG1 (BAG cochaperone 1)
- ZNF785 (zinc finger protein 785)
- ZNF638 (zinc finger protein 638)
- DDX50 (DExD-box helicase 50)
- RBM26 (RNA binding motif protein 26)
- CLEC3A (C-type lectin domain family 3 member A)
- RPS2 (ribosomal protein S2)
- PRR20E (proline rich 20E)
- ZNF579 (zinc finger protein 579)
- STX6 (syntaxin 6)
- DDX51 (DEAD-box helicase 51)
- CASQ2 (calsequestrin 2)
- PNMA5 (PNMA family member 5)
- IFT54 (intraflagellar transport 54)
- SDC2 (syndecan 2)
